Organism: Homo sapiens
Source: ChEA3, GTEx co-expression library
Content: the 300 genes whose expression follows the factor's most closely across GTEx samples

Co-expressed genes (299):
MAD2L1 EXO1 ZNF724 SGO1 KIF14 PRR11 ERCC6L WDHD1 TYMS RAD51AP1 GINS4 MND1 RUMY4 NCAPG CENPK ESCO2 SPC25 XRCC2 CENPI PCLAF RUMY2 CENPE CCNA2 SKA1 CENPA
DLGAP5 NEIL3 FANCB HMMR FBXO5 MKI67 NUSAP1 SKA3 CIP2A SHCBP1 CDK1 MELK KIF11 ASPM CHEK1 CEP55 NDC80 KIFC1 ARHGAP11A CKAP2L HJURP BORA RRM2 KIF20B EME1
MCM2 RAD54B PAICS SMC2 GTSE1 E2F7 STIL NCAPD2 CCNB1 FAM111B POLE2 NCAPG2 MCM10 TPX2 UBE2C PIMREG LINC01572 CENPF KIF4A POLQ MTFR2 RFC3 CENPM DEPDC1B GINS2
PIF1 HELLS PCNA ORC6 DTL SPC24 KIF18B CLSPN CDC6 WDR76 ATAD5 RUMY1 AURKB ALG10 CDCA8 KIF23 CENPH ZWINT PPAT BRCA2 TEDC2 C5orf34 FEN1 SNORD17 CDT1
UBE2T BIRC5 BUB1 DEPDC1 PRIM1 CSTF3-DT C4orf46 ZNF492 RPL22L1 ORC1 NDC1 POP1 RFC4 PRC1 KIF20A KIF18A NCAPH SNRPD1 TOP2A BUB1B CCNF MCM6 BRIP1 PLK1 TUBB
LMNB2 SCARNA22 TMPO RNASEH2A TK1 RPA3 CKAP2 LINC01775 ENO1 MASTL HASPIN ECT2 DSCC1 RAN AURKA PLK4 MCM4 RFC5 TIPIN SMC4 RACGAP1 EML2-AS1 SLX4IP BUB3 BRCA1
RAD51 TFDP1 NPM1 CD70 SPDL1 MYBL2 FOXM1 H2AZ1 CENPL ZNF367 DARS2 CDC20 VRK1 SASS6 ZFP69B IGF2BP3 IRF4 NUP37 MMS22L RAD54L CKS2 EED PGAM1 SNHG3 RMI2
CBX3 TOPBP1 NRAS ITGA4 PIK3CD-AS2 DTYMK GINS1 SLAMF1 MCM3 CCT8 BTLA BFSP2 FANCI CDCA5 TCF19 GAPDH SNRPE TNFRSF13B LMNB1 RAD18 GNAS-AS1 LINC01307 CCDC18 STAT1 MCM5
TTF2 PGBD4 XXYLT1-AS2 BOLA2 ANAPC1 CENPW LPXN ALG10B SLC16A1-AS1 NUF2 DEPDC1-AS1 MIR155HG HAUS1 POMK ZNF878 DEPDC4 GSTCD TLR7 LINC01056 CD80 BCAS4 CKS1B TTK AHRR KIF15
FIRRM RANBP1 CLECL1 CLEC17A LY75 GTF2H3 ERH MIR3681HG LINC00158 DNA2 SLAMF7 MIR3142HG FIGNL1 MCOLN2 SAAL1 SLC9A7 ARHGAP11B ATIC CD48 MGAT2 LGALS14 RRM1 EBI3 DHFR DDIAS
ZNF215 ZCCHC7 KCNQ5-IT1 PI4K2B POU2AF1 HMGB2 MIS18A FCER2 LINC01694 LDHA TRAIP TNFSF9 HMGA1 TICRR UBL7-DT GPR15 PPIH ZGRF1 MIS18BP1 LINC00471 EXOSC9 ANKRD33B OAS2 NUP205 ATAD2
TIMELESS ZNF625 PAX5 ZNF93 IL21R PGK1 PRKDC SNRPF DIAPH3 PUS7L ASF1B CENPQ LTA P2RY10 PMAIP1 ACTR2 PFAS CHRNA5 TNFSF11 LINC02539 IKZF2 SNORA62 KNTC1 HMSD

Transcription factor: ZNF695 (zinc finger protein 695)
